Organism: Homo sapiens
Source: Human Phenotype Ontology gene annotations

Genes with this phenotype in their diseases (14):
- MMP1 (matrix metallopeptidase 1): Autosomal recessive generalized dystrophic epidermolysis bullosa, severe form (ORPHA:79408, very frequent)
- TAFAZZIN (tafazzin, phospholipid-lysophospholipid transacylase): Barth syndrome (ORPHA:111, occasional)
- FRG1 (FSHD region gene 1): Facioscapulohumeral dystrophy (ORPHA:269, frequent)
- ATXN3 (ataxin 3): Machado-Joseph disease (OMIM:109150)
- GLA (galactosidase alpha): Fabry disease (ORPHA:324, frequent)
- ZFX (zinc finger protein X-linked): intellectual developmental disorder, X-linked, syndromic 37 (OMIM:301118, 1/18)
- DUX4L1 (double homeobox 4 like 1 (pseudogene)): Facioscapulohumeral dystrophy (ORPHA:269, frequent)
- DUX4 (double homeobox 4): Facioscapulohumeral dystrophy (ORPHA:269, frequent)
- FLVCR1 (FLVCR choline and heme transporter 1): Posterior column ataxia-retinitis pigmentosa syndrome (ORPHA:88628, occasional)
- CTSK (cathepsin K): Pycnodysostosis (ORPHA:763, frequent)
- TGFB2 (transforming growth factor beta 2): Loeys-Dietz syndrome 4 (OMIM:614816, 2/2)
- DNMT3B (DNA methyltransferase 3 beta): Facioscapulohumeral dystrophy (ORPHA:269, frequent)
- COL7A1 (collagen type VII alpha 1 chain): Autosomal recessive generalized dystrophic epidermolysis bullosa, severe form (ORPHA:79408, very frequent)
- SMCHD1 (structural maintenance of chromosomes flexible hinge domain containing 1): Facioscapulohumeral dystrophy (ORPHA:269, frequent)

Phenotype: Chronic pain
Persistent pain, usually defined as pain that has lasted longer than 3 to 6 months.
Identifier: HP:0012532
Synonyms: Long-lasting pain
Parent terms: is a Pain
